# SEPHS2

Organism: Homo sapiens
Source: miEAA, NPInter mature

microRNAs (75):
hsa-miR-4282, hsa-miR-340-3p, hsa-miR-198, hsa-miR-942-5p, hsa-miR-518a-3p, hsa-miR-548u, hsa-miR-623, hsa-miR-200a-3p, hsa-miR-19a-3p, hsa-miR-586, hsa-miR-19b-1-5p, hsa-miR-193b-3p, hsa-miR-200b-3p, hsa-miR-520a-3p, hsa-miR-744-3p, hsa-miR-520e-3p, hsa-miR-3182, hsa-miR-629-3p, hsa-miR-3123, hsa-miR-3126-3p, hsa-miR-31-3p, hsa-miR-382-3p, hsa-miR-338-3p, hsa-miR-302d-3p, hsa-miR-298,
hsa-miR-26b-3p, hsa-miR-619-3p, hsa-miR-2278, hsa-miR-367-3p, hsa-miR-409-3p, hsa-miR-575, hsa-miR-142-3p, hsa-miR-186-3p, hsa-miR-3152-3p, hsa-miR-525-3p, hsa-miR-661, hsa-miR-548c-3p, hsa-miR-490-3p, hsa-miR-545-3p, hsa-miR-599, hsa-miR-615-3p, hsa-miR-504-5p, hsa-miR-302c-3p, hsa-miR-1910-5p, hsa-miR-20a-3p, hsa-miR-222-3p, hsa-miR-130b-3p, hsa-miR-1914-3p, hsa-miR-548l, hsa-miR-513a-3p,
hsa-miR-373-3p, hsa-miR-3133, hsa-miR-570-3p, hsa-miR-1226-3p, hsa-miR-181a-2-3p, hsa-miR-147a, hsa-miR-1911-3p, hsa-miR-143-3p, hsa-miR-668-3p, hsa-miR-3188, hsa-miR-645, hsa-miR-216a-3p, hsa-miR-182-3p, hsa-miR-578, hsa-miR-1276, hsa-miR-452-3p, hsa-miR-4306, hsa-miR-185-3p, hsa-miR-527, hsa-miR-770-5p, hsa-miR-760, hsa-miR-605-5p, hsa-miR-877-3p, hsa-miR-598-3p, hsa-miR-3170
